decreased cardiac stroke volume
Rattus norvegicus, Rat Genome Database, Mammalian Phenotype annotations

reduction in the volume of blood pushed into the aorta with each beat of the heart

Identifier: MP:0011952
Parent terms: is a abnormal cardiac stroke volume

Genes whose perturbation gives this phenotype (1):
- Ttn (titin): PMID:27869827
